Organism: Homo sapiens
Source: GeneSigDB
Tissue: Intestine
Study organism: Human
Platform: Custom cDNA Array
Source paper: PMID 15273739, Table31

Genes (45):
- RBM42 (RNA binding motif protein 42)
- EIF4A3 (eukaryotic translation initiation factor 4A3)
- FDFT1 (farnesyl-diphosphate farnesyltransferase 1)
- NUPR1 (nuclear protein 1, transcriptional regulator)
- GALE (UDP-galactose-4-epimerase)
- IBSP (integrin binding sialoprotein)
- SEZ6L2 (seizure related 6 homolog like 2)
- AMER2 (APC membrane recruitment protein 2)
- RAB27A (RAB27A, member RAS oncogene family)
- CD81 (CD81 molecule)
- MUC5B (mucin 5B, oligomeric mucus/gel-forming)
- INPP5E (inositol polyphosphate-5-phosphatase E)
- MBP (myelin basic protein)
- SRPX (sushi repeat containing protein X-linked)
- SLC25A4 (solute carrier family 25 member 4)
- RPN2 (ribophorin II)
- KCNA3 (potassium voltage-gated channel subfamily A member 3)
- PRMT1 (protein arginine methyltransferase 1)
- LDB3 (LIM domain binding 3)
- SSTR5 (somatostatin receptor 5)
- TCF19 (transcription factor 19)
- HRG (histidine rich glycoprotein)
- CCT3 (chaperonin containing TCP1 subunit 3)
- NUP133 (nucleoporin 133)
- CPEB4 (cytoplasmic polyadenylation element binding protein 4)
- IFT88 (intraflagellar transport 88)
- FAM171A1 (family with sequence similarity 171 member A1)
- COA5 (cytochrome c oxidase assembly factor 5)
- GFRA2 (GDNF family receptor alpha 2)
- ADRA1D (adrenoceptor alpha 1D)
- TOR1B (torsin family 1 member B)
- KMT2E (lysine methyltransferase 2E (inactive))
- MTMR11 (myotubularin related protein 11)
- TUBA1A (tubulin alpha 1a)
- SFSWAP (splicing factor SWAP)
- MGAT1 (alpha-1,3-mannosyl-glycoprotein 2-beta-N-acetylglucosaminyltransferase)
- SDCCAG8 (SHH signaling and ciliogenesis regulator SDCCAG8)
- ZNF652 (zinc finger protein 652)
- HSP90AB1 (heat shock protein 90 alpha family class B member 1)
- MPI (mannose phosphate isomerase)
- ITGB5 (integrin subunit beta 5)
- RHBDL1 (rhomboid like 1)
- TMEM70 (transmembrane protein 70)
- TNPO1 (transportin 1)
- H1-0 (H1.0 linker histone)

Signature: Intestine_Jinawath04_46genes
Table 3. Genes differentially expressed between diffuse- and intestinal-type gastric cancers a Gene functions were summarized from literature sources or according to LocusLink in NCBI (www.ncbi.nlm.nih.gov/LocusLink). b GenBank Accession number. c Permutational P-values calculated as described previously (Materials and methods) were indicated
